Organism: Homo sapiens
Source: Harmonizome dataset CTD Gene-Disease Associations
Set type: disease
Association: gene-disease associations by manual literature curation
Measurement: association by literature curation

Genes (12):
- PPARGC1A (PPARG coactivator 1 alpha)
- GSTM1 (glutathione S-transferase mu 1)
- IL6 (interleukin 6)
- ICAM1 (intercellular adhesion molecule 1)
- NFKBIA (NFKB inhibitor alpha)
- CRP (C-reactive protein)
- STAT1 (signal transducer and activator of transcription 1)
- ADIPOQ (adiponectin, C1Q and collagen domain containing)
- IFNG (interferon gamma)
- CDH1 (cadherin 1)
- TNF (tumor necrosis factor)
- CCL2 (C-C motif chemokine ligand 2)

Gene set: Signs and Symptoms, Respiratory
Link: http://ctdbase.org/detail.go?type=disease&acc=MESH:D012818
